KCNQ4 (Homo sapiens): relations recorded in curated interaction databases

KCNQ4 interacts with DNAJA1 (BioGRID) [PMID 23431407]; HSP90AA1 (BioGRID) [PMID 23431407]; HSP90B1 (BioGRID) [PMID 23431407]; HSPA8 (BioGRID) [PMID 23431407]; KCNQ3 (HPRD) [PMID 10025409]; STIP1 (BioGRID) [PMID 23431407]; STUB1 (BioGRID) [PMID 23431407].
KCNQ4 is in a complex with CALM1 (CORUM) [PMID 26515070]; CALM2 (CORUM) [PMID 26515070]; CALM3 (CORUM) [PMID 26515070].